Organism: Rattus norvegicus
Source: Gene Ontology annotations
Aspect: biological process
Evidence codes: IDA direct assay

Genes annotated directly (1):
- Paox (polyamine oxidase): involved in, IDA PMID:15541750

GO term: intracellular polyamine homeostasis
A homeostatic process involved in the maintenance of a steady state level of polyamine within a cell.
Identifier: GO:0010509
Parent terms: is a intracellular chemical homeostasis
